Transcription factor: ZNF681 (zinc finger protein 681)
Species: Homo sapiens
Database: ChEA3 tissue library, muscle
Content: genes co-expressed with the factor in samples of this tissue

Co-expressed genes (300):
AC105339.1, CYP3A4, ZNF257, UGT2B15, ADAM3A, PRLHR, SPATA31C1, MS4A10, ANKRD62, ZNF876P, CIBAR1P2, RP11-52B19.10, CFHR3, XKR5, FFAR1, AC017081.1, AC017081.3, DNAH9, GRAMD4P7, AL023875.1, GPR26, ZNF157, SDR42E1, AF111168.1, KCNAB3,
TPM4P1, ERICH3, PMCHL1, SPATA31A7, ZNF492, KCNG4, AICDA, COX6B2, OR4F13P, AKR1D1, STMND1, TMEM78, ACOXL, AP006285.1, AP006285.2, ADGRE4P, CCDC27, NOTO, NEK5, ANKRD30B, AC027612.3, ECT2L, MOGAT3, RP11-570L14.1, KLK10,
PRR19, TBC1D30, AP005901.1, AC111200.2, ZNF486, RP11-480I12.9, ZNF578, HMGB1P39, AARD, DIRAS2, ATP5F1AP2, PDCD6IPP2, TERB1, ZNF726, HERC2P4, HMGB1P8, CTD-2561J22.2, PIPSL, GAPDHP72, UBE3AP2, NDE1P2, CYP21A2, HSPA8P14, ATP5F1AP3, RP11-294O2.1,
CTC-543D15.1, CTD-2270N23.1, RP11-364B6.2, PRAM1, CASP16P, NPM1P27, RPSAP47, ACKR2, TSSC2, NPM1P25, EEF1B2P7, HADHAP1, TPM3P6, RP11-328C8.2, HSP90AB4P, GAPDHP70, ABCC11, HMGB1P11, RPL5P23, AMD1P4, ZNF737, YWHAEP5, BNIP3P37, IPO8P1, EEF1B2P4,
DBIL5P2, TMPRSS11BNL, BTF3P12, AC064850.4, HERC2P10, CCT8P1, EIF4BP5, TNPO1P2, RP11-295P9.2, RPSAP21, HNRNPA1P35, RPSAP6, GAPDHP25, BMS1P8, RP11-643G16.4, RPL10AP1, RPL5P30, ST13P13, TNPO1P1, RP11-280O24.3, EEF1GP3, SLC25A3P2, HNRNPA1P14, RPL24P7, MKRN9P,
RP11-64K7.1, INSL3, RPL23AP58, SKP1P1, TPT1P14, RPL5P24, SDR16C6P, AC017035.2, RP11-439L8.2, CTA-351J1.1, AC010412.1, AC022405.1, GAPDHP76, HNRNPA1P53, AC026248.1, RPL19P20, NPM1P37, PADI1, TPT1P10, RP11-577H5.1, RP11-1348G14.1, CRX, DDX25, RP4-764D2.1, RPL7AP60,
HSPA8P4, RPS4XP1, ZNF90P3, HSPD1P16, GTF2IP5, RP11-467H10.1, RP11-438L7.3, EIF4A2P3, ZNF682, RP11-744H18.1, TPT1P5, YBX1P10, RP11-259P15.3, RP11-133N21.7, TPT1P12, BCORP1, HSP90B2P, EEF1A1P30, RP11-379K17.5, HAMP, TFF2, TPT1P4, RPS7P11, CH17-260O16.1, RPL5P4,
ATP1B1P1, LCTL, GAPDHP61, AP000687.1, HSP90AB7P, VWA5B1, RGPD3, AC139143.2, HMGB1P3, SUCLA2P1, HNRNPLP2, NBPF2P, SERBP1P5, GAPDHP73, RP11-346M5.1, PARP1P1, SEC14L1P1, ACTG1P12, NPM1P29, ZNF826P, ST13P5, RPL23AP18, ZNF93, DLEC1, HNRNPA1P50,
RP11-586D19.1, RPL10AP6, HMGB1P14, RP11-583F2.1, RP11-507E23.1, RP11-144C15.2, RPL7AP30, RP5-875O13.6, EEF1B2P1, AC019109.1, RP11-281O15.7, RPL6P29, EEF1A1P14, LCN15, RP11-278C7.1, AC000089.3, HNRNPA1P16, RP11-75L1.2, UBBP2, GAPDHP65, EIF3EP1, RPL10L, EEF1A1P25, AC109486.1, CH17-12M21.1,
RPS4XP14, HSPA8P1, RPL9P31, RP11-216N14.7, HSPA8P5, RPL7P11, HSPD1P1, HMGB1P31, RPL7P52, NDUFA9P1, RP4-682C21.2, BCL2L15, BMS1P15, GOT2P2, ACTG1P21, PRDX3P1, GAPDHP74, EEF1A1P19, RPL5P29, HSPB9, RPSAP36, ATP5PDP4, RPL7P7, GOT2P3, RPL21P135,
RP11-275F13.3, TPI1P3, RINL, PEAK3, MAP3K15, RP11-553P9.1, FTH1P7, AC009245.3, ZFP42, RHBG, IZUMO1, ALDOAP2, TMSB4Y, GAPDHP69, EEF1A1P32, RP11-516A11.1, RP1-145M24.1, EEF1GP5, GGNBP1, RPL23AP48, AC019181.3, ZNF665, HSPA9P1, RPL13AP3, RP11-402K9.1,
RPSAP14, CAP2P1, ST13P15, HNRNPKP1, TBX6, NBPF7P, RP11-33O4.2, RPS7P7, TTC6, RP11-927P21.5, RPL23AP32, LA16C-3G11.7, RP4-814D15.2, CYCSP45, RP5-1063M23.3, OR7E94P, OBSCN-AS1, RP11-378G13.2, VWFP1, GAPDHP46, EEF1B2P3, RP11-1H15.1, ALDOAP1, TAS2R4, ZNF85
